Organism: Homo sapiens
Source: miEAA, miRPathDB GO Biological process mature

microRNAs (3):
hsa-miR-1-3p, hsa-miR-1255a, hsa-miR-1255b-5p

microRNA set: response to amine
